# RNA-DNA hybrid ribonuclease activity (GO:0004523)

Organism: Mus musculus
Source: miEAA, GO Annotations indirect mature

microRNAs (2):
mmu-miR-139-5p mmu-miR-187-3p
